Organism: Schizosaccharomyces pombe
Source: PomBase single-locus phenotype annotations

Genes whose perturbation gives this phenotype (12):
- asf1 (histone H3-H4 chaperone Asf1): asf1-1 (amino_acid_mutation, Not assayed or wild type, quantitative PCR) PMID:21211723
- clr3 (class 2 histone deacetylase Clr3): clr3delta (deletion, quantitative PCR) PMID:21211723
- clr4 (histone lysine H3-K9 methyltransferase (Suv39) Clr4): clr4delta (deletion, quantitative PCR) PMID:41525994
- hip1 (histone chaperone Hip1): hip1delta (deletion, quantitative PCR) PMID:21211723
- lid2 (Lid2 complex histone demethylase subunit Lid2): lid2-j (unknown, Not assayed or wild type, cell growth assay) PMID:18957202
- lsd1 (histone demethylase SWIRM1): lsd1-deltaC (partial_amino_acid_deletion, Knockdown, quantitative PCR) PMID:32295063; lsd1-deltaHMG (partial_amino_acid_deletion, Knockdown, quantitative PCR) PMID:32295063; lsd1-ao-deltaC (amino_acid_deletion_and_mutation, Not assayed or wild type, quantitative PCR) PMID:32295063
- lsd2 (histone demethylase SWIRM2): lsd2-deltaC (partial_amino_acid_deletion, Knockdown, quantitative PCR) PMID:32295063
- rad51 (RecA family recombinase RAD51): rad51delta (deletion, quantitative PCR) PMID:41525994
- rik1 (CLRC ubiquitin ligase complex WD repeat protein Rik1): rik1delta (deletion, quantitative PCR) PMID:41525994
- stc1 (CLRC complex-Argonaute linker protein Stc1): stc1delta (deletion, transcript expression level) PMID:23613586; stc1-deltaZF2 (partial_amino_acid_deletion, Not assayed or wild type, transcript expression level) PMID:23613586; stc1-deltaZF1 (partial_amino_acid_deletion, Not assayed or wild type, transcript expression level) PMID:23613586; 1 more
- swi6 (heterochromatin (HP1) family chromodomain protein Swi6): swi6delta (deletion, quantitative PCR) PMID:41525994
- tas3 (RITS complex subunit 3): tas3delta (deletion, quantitative PCR) PMID:21211723

Further genes annotated to more specific terms (2):
cid12, dcr1

Phenotype: increased cen-dg RNA level
A cell phenotype observed in the vegetative growth phase of the life cycle in which of RNAs transcribed from dg repeats in the centromere outer repeat region are present at higher levels than normal.
Identifier: FYPO:0007339
Synonyms: increased cen-dg RNA level during vegetative growth; increased cen-dg transcript level; increased level of cen-dg RNA; increased level of cen-dg transcripts; increased level of centromeric dg repeat RNA; increased level of centromeric dg repeat transcripts
Parent terms: is a increased centromeric outer repeat transcript level
Child terms with annotated genes: increased spliced cen-dg RNA level (3)
